postpartum depression
Drosophila melanogaster, Alliance of Genome Resources disease annotations

An endogenous depression that involves intense, sustained and sometimes disabling depression experienced by women after giving birth.

Identifier: DOID:9478
Synonyms: maternity blues; post natal depression; postnatal depression; post partum depression
Parent terms: is a melancholic depression; is a Puerperal Disorders
Evidence codes: IEA electronic annotation

Associated genes (2):
- Rdl (Resistant to dieldrin): implicated via orthology, IEA based on Gabrd (Mmu)
- Trhn (Tryptophan hydroxylase neuronal): implicated via orthology, IEA based on TPH1 (Hsa)
